Organism: Mus musculus
Source: miEAA, NPInter mature

microRNAs (8):
- mmu-miR-384-3p
- mmu-miR-30d-5p
- mmu-miR-30e-5p
- mmu-miR-200a-3p
- mmu-miR-30b-5p
- mmu-miR-141-3p
- mmu-miR-30c-5p
- mmu-miR-30a-5p

microRNA set: NONMMUG042681
